# Abnormal pigmentation of the oral mucosa

Organism: Homo sapiens
Source: Human Phenotype Ontology gene annotations

An abnormality of the pigmentation of the mucosa of the mouth.

Genes with this phenotype in their diseases (31):
- BANK1 (B cell scaffold protein with ankyrin repeats 1): Systemic lupus erythematosus (ORPHA:536, occasional)
- BLK (BLK proto-oncogene, Src family tyrosine kinase): Systemic lupus erythematosus (ORPHA:536, occasional)
- C4A (complement C4A (Chido/Rodgers blood group)): Systemic lupus erythematosus (ORPHA:536, occasional)
- C4B (complement C4B (Chido/Rodgers blood group)): Systemic lupus erythematosus (ORPHA:536, occasional)
- CR2 (complement C3d receptor 2): Systemic lupus erythematosus (ORPHA:536, occasional)
- CTLA4 (cytotoxic T-lymphocyte associated protein 4): Systemic lupus erythematosus (ORPHA:536, occasional)
- DNASE1 (deoxyribonuclease 1): Systemic lupus erythematosus (ORPHA:536, occasional)
- ETS1 (ETS proto-oncogene 1, transcription factor): Systemic lupus erythematosus (ORPHA:536, occasional)
- FCGR2B (Fc gamma receptor IIb): Systemic lupus erythematosus (ORPHA:536, occasional)
- FCGR3B (Fc gamma receptor IIIb): Systemic lupus erythematosus (ORPHA:536, occasional)
- HLA-DRB1 (major histocompatibility complex, class II, DR beta 1): Systemic lupus erythematosus (ORPHA:536, occasional)
- IGHG1 (immunoglobulin heavy constant gamma 1 (G1m marker)): Systemic lupus erythematosus (ORPHA:536, occasional)
- IL10 (interleukin 10): Systemic lupus erythematosus (ORPHA:536, occasional)
- IRAK1 (interleukin 1 receptor associated kinase 1): Systemic lupus erythematosus (ORPHA:536, occasional)
- IRF5 (interferon regulatory factor 5): Systemic lupus erythematosus (ORPHA:536, occasional)
- ITGAM (integrin subunit alpha M): Systemic lupus erythematosus (ORPHA:536, occasional)
- JAZF1 (JAZF zinc finger 1): Systemic lupus erythematosus (ORPHA:536, occasional)
- KIAA0319L (KIAA0319 like): Systemic lupus erythematosus (ORPHA:536, occasional)
- MECP2 (methyl-CpG binding protein 2): Systemic lupus erythematosus (ORPHA:536, occasional)
- PDCD1 (programmed cell death 1): Systemic lupus erythematosus (ORPHA:536, occasional)
- PTPN22 (protein tyrosine phosphatase non-receptor type 22): Systemic lupus erythematosus (ORPHA:536, occasional)
- PXK (PX domain containing serine/threonine kinase like): Systemic lupus erythematosus (ORPHA:536, occasional)
- SPP1 (secreted phosphoprotein 1): Systemic lupus erythematosus (ORPHA:536, occasional)
- STAT4 (signal transducer and activator of transcription 4): Systemic lupus erythematosus (ORPHA:536, occasional)
- STK11 (serine/threonine kinase 11): Peutz-Jeghers syndrome (ORPHA:2869, very frequent)
- TLR7 (toll like receptor 7): Systemic lupus erythematosus (ORPHA:536, occasional)
- TNFAIP3 (TNF alpha induced protein 3): Systemic lupus erythematosus (ORPHA:536, occasional)
- TNFSF4 (TNF superfamily member 4): Systemic lupus erythematosus (ORPHA:536, occasional)
- TNIP1 (TNFAIP3 interacting protein 1): Systemic lupus erythematosus (ORPHA:536, occasional)
- TREX1 (three prime repair exonuclease 1): Systemic lupus erythematosus (ORPHA:536, occasional)
- UBE2L3 (ubiquitin conjugating enzyme E2 L3): Systemic lupus erythematosus (ORPHA:536, occasional)

Further genes annotated to more specific terms (13):
- TP53 (tumor protein p53)
- XYLT1 (xylosyltransferase 1)
- KRT14 (keratin 14)
- ABCD1 (ATP binding cassette subfamily D member 1)
- MTX2 (metaxin 2)
- USP48 (ubiquitin specific peptidase 48)
- CDH23 (cadherin related 23)
- BRAF (B-Raf proto-oncogene, serine/threonine kinase)
- ABCC6 (ATP binding cassette subfamily C member 6)
- XYLT2 (xylosyltransferase 2)
- NR3C1 (nuclear receptor subfamily 3 group C member 1)
- USP8 (ubiquitin specific peptidase 8)
- ATRX (ATRX chromatin remodeler)

Identifier: HP:0100669
Synonyms: Abnormal pigmentation of oral cavity; Abnormal pigmentation of oral mucous membrane; Abnormal pigmentation of the oral mucosa/gingivae
Parent terms: is a Abnormal oral mucosa morphology
Child terms with annotated genes: Intra-oral hyperpigmentation (9); Reticulate pigmentation of oral mucosa (1); Oral melanotic macule (1); White oral mucosal macule (3)
